Organism: Homo sapiens
Source: DSigDB
Evidence: kinase inhibitor profiling, Roche panel

Targets (1):
- PLK4 (polo like kinase 4): Ki 12.5893 nM

Compound: Kinome_559
